Organism: Macaca mulatta
Source: Gene Ontology annotations
Aspect: biological process
Evidence codes: IEA electronic annotation

Genes annotated directly: involved in, IEA (6):
- ERF (ETS2 repressor factor)
- GSK3A (glycogen synthase kinase 3 alpha)
- GSK3B (glycogen synthase kinase 3 beta)
- SPCS3 (signal peptidase complex subunit 3)
- ST6GALNAC3 (ST6 N-acetylgalactosaminide alpha-2,6-sialyltransferase 3)
- ST6GALNAC4 (ST6 N-acetylgalactosaminide alpha-2,6-sialyltransferase 4)

GO term: viral protein processing
Any protein maturation process achieved by the cleavage of a peptide bond or bonds within a viral protein.
Identifier: GO:0019082
Parent terms: is a viral process; part of viral gene expression
